Organism: Homo sapiens
Source: Harmonizome dataset DisGeNET Gene-Disease Associations
Set type: disease
Association: gene-disease associations curated from genetic association studies
Measurement: genetic association by data aggregation from genome-wide association and other genetic association studies

Genes (25):
AFP, CHGA, CYP2C19, CYP2D6, ELK3, EPHB1, GHRH, GNA12, GRN, GUCY2C, HTR1A, HTR2A, IGF1, IGFBP1, IGFBP2, MEN1, NLRP12, NOTCH1, PPY, PTPRF, SDHD, SLC6A2, SLC6A4, SST, UCP3

Gene list: Malignant Carcinoid Syndrome
Link: https://www.disgenet.org/browser/0/1/0/C0024586
